Term: tongue
Species: Rattus norvegicus
Database: TISSUES (Jensen lab), knowledge channel; confidence from 1 to 5
Description: A fleshy movable process of the floor of the mouths of most vertebrates that bears sensory end organs and small glands and functions especially in taking and swallowing food and in humans as a speech organ.
Identifier: BTO:0001385
Parent terms: is a sense organ; part of mouth
Child terms with annotated genes: tongue epithelium (1)
Aspect: BrendaTissueOBO

Genes annotated directly (1):
- Dmbt1 (deleted in malignant brain tumors 1): confidence 4, UniProtKB-RC

Further genes annotated to more specific terms (1):
- Tp63 (tumor protein p63)
